Organism: Canis lupus familiaris
Source: Gene Ontology annotations
Aspect: biological process
Evidence codes: IEA electronic annotation; ISS sequence or structural similarity

Genes annotated directly (1):
- SOX9 (SRY-box transcription factor 9): involved in, ISS

Genes annotated directly: involved in, IEA (26):
- TWIST2 (twist family bHLH transcription factor 2)
- IPO7 (importin 7)
- TWIST1 (twist family bHLH transcription factor 1)
- NOCT (nocturnin)
- DLK1 (delta like non-canonical Notch ligand 1)
- LIMD1 (LIM domain containing 1)
- CITED1 (Cbp/p300 interacting transactivator with Glu/Asp rich carboxy-terminal domain 1)
- GSK3B (glycogen synthase kinase 3 beta)
- ERFE (erythroferrone)
- NOTCH1 (notch receptor 1)
- CHRD (chordin)
- VEGFC (vascular endothelial growth factor C)
- GREM1 (gremlin 1, DAN family BMP antagonist)
- SMURF1 (SMAD specific E3 ubiquitin protein ligase 1)
- NOG (noggin)
- SMAD6 (SMAD family member 6)
- TNFAIP6 (TNF alpha induced protein 6)
- TMEM53 (transmembrane protein 53)
- TNF (tumor necrosis factor)
- FGF23 (fibroblast growth factor 23)
- CDK6 (cyclin dependent kinase 6)
- NBR1 (NBR1 autophagy cargo receptor)
- RIOX1 (ribosomal oxygenase 1)
- LRP5 (LDL receptor related protein 5)
- PTEN (phosphatase and tensin homolog)
- SKI (SKI proto-oncogene)

GO term: negative regulation of osteoblast differentiation
Any process that stops, prevents, or reduces the frequency, rate or extent of osteoblast differentiation.
Identifier: GO:0045668
Synonyms: down regulation of osteoblast differentiation; down-regulation of osteoblast differentiation; downregulation of osteoblast differentiation
Parent terms: is a negative regulation of cell differentiation; is a regulation of osteoblast differentiation
Regulates: negatively regulates osteoblast differentiation
